Organism: Mus musculus
Source: Alliance of Genome Resources disease annotations
Evidence codes: IEA electronic annotation; TAS traceable author statement

Associated genes (1):
- Tnnc1 (troponin C, cardiac/slow skeletal): implicated, TAS (Tnnc1<tm1.1Jrpi>) PMID:26304555; TAS (Tnnc1<tm1.1Jrpi>) PMID:28235781 | implicated via orthology, IEA based on TNNC1 (Hsa)

Disease: hypertrophic cardiomyopathy 13
A familial hypertrophic cardiomyopathy that has material basis in heterozygous mutation in the TNNC1 gene on chromosome 3p21.
Identifier: DOID:0110319
Synonyms: cardiomyopathy familial hypertrophic 13; CMH13
Parent terms: is a familial hypertrophic cardiomyopathy
